Set: MP_DEGRANULATED_PANCREATIC_BETA_CELLS
Species: Mus musculus
Database: MSigDB 2026.2.Mm, Mammalian Phenotype Ontology
Description: insulin-secreting cells of the pancreas do not contain vesicles containing insulin
Exact source: MP:0009255

Members (5):
- a (nonagouti)
- Alms1 (ALMS1, centrosome and basal body associated)
- Cpe (carboxypeptidase E)
- Ins2 (insulin II)
- Lepr (leptin receptor)
